Organism: Homo sapiens
Source: Harmonizome dataset Pathway Commons Protein-Protein Interactions
Set type: interacting protein
Association: protein-protein associations from low-throughput or high-throughput protein-protein interaction data
Measurement: association by data aggregation

Genes (104):
- ACACA (acetyl-CoA carboxylase alpha)
- ADCY8 (adenylate cyclase 8)
- APOA2 (apolipoprotein A2)
- ATN1 (atrophin 1)
- ATP2A2 (ATPase sarcoplasmic/endoplasmic reticulum Ca2+ transporting 2)
- ATP5F1A (ATP synthase F1 subunit alpha)
- ATP5F1B (ATP synthase F1 subunit beta)
- ATXN7 (ataxin 7)
- CACNA1A (calcium voltage-gated channel subunit alpha1 A)
- CANX (calnexin)
- CAPNS1 (calpain small subunit 1)
- CCNG1 (cyclin G1)
- CCNT1 (cyclin T1)
- CDH1 (cadherin 1)
- CDK2 (cyclin dependent kinase 2)
- CDK9 (cyclin dependent kinase 9)
- CFTR (CF transmembrane conductance regulator)
- CLCA1 (chloride channel accessory 1)
- CLINT1 (clathrin interactor 1)
- CLTCL1 (clathrin heavy chain like 1)
- CMYA5 (cardiomyopathy associated 5)
- CRKL (CRK like proto-oncogene, adaptor protein)
- CRY1 (cryptochrome circadian regulator 1)
- CSNK2B (casein kinase 2 beta)
- DLK1 (delta like non-canonical Notch ligand 1)
- EED (embryonic ectoderm development)
- ELANE (elastase, neutrophil expressed)
- ELOB (elongin B)
- EXO1 (exonuclease 1)
- FAM131C (family with sequence similarity 131 member C)
- FBXO6 (F-box protein 6)
- FRAT1 (FRAT regulator of Wnt signaling pathway 1)
- GFI1B (growth factor independent 1B transcriptional repressor)
- GLRX3 (glutaredoxin 3)
- GNA11 (G protein subunit alpha 11)
- HAX1 (HCLS1 associated protein X-1)
- HCLS1 (hematopoietic cell-specific Lyn substrate 1)
- HECW2 (HECT, C2 and WW domain containing E3 ubiquitin protein ligase 2)
- HERC2 (HECT and RLD domain containing E3 ubiquitin protein ligase 2)
- HK3 (hexokinase 3)
- HOXA1 (homeobox A1)
- HSP90AA1 (heat shock protein 90 alpha family class A member 1)
- HSP90AB1 (heat shock protein 90 alpha family class B member 1)
- HSP90B1 (heat shock protein 90 beta family member 1)
- HSPA1B (heat shock protein family A (Hsp70) member 1B)
- HSPA1L (heat shock protein family A (Hsp70) member 1 like)
- HSPA5 (heat shock protein family A (Hsp70) member 5)
- HSPA7 (heat shock protein family A (Hsp70) member 7 (pseudogene))
- HSPA9 (heat shock protein family A (Hsp70) member 9)
- HSPB1 (heat shock protein family B (small) member 1)
- HSPD1 (heat shock protein family D (Hsp60) member 1)
- HSPG2 (heparan sulfate proteoglycan 2)
- KPNB1 (karyopherin subunit beta 1)
- KRT18 (keratin 18)
- LIMA1 (LIM domain and actin binding 1)
- LIN7C (lin-7 cell polarity scaffold C)
- MAP2K5 (mitogen-activated protein kinase kinase 5)
- MAPK1 (mitogen-activated protein kinase 1)
- MASTL (microtubule associated serine/threonine kinase like)
- NCAPD2 (non-SMC condensin I complex subunit D2)
- NPM1 (nucleophosmin 1)
- PCMT1 (protein-L-isoaspartate (D-aspartate) O-methyltransferase)
- PGAP1 (post-GPI attachment to proteins inositol deacylase 1)
- PIK3R2 (phosphoinositide-3-kinase regulatory subunit 2)
- PITPNA (phosphatidylinositol transfer protein alpha)
- POT1 (protection of telomeres 1)
- PRKAB2 (protein kinase AMP-activated non-catalytic subunit beta 2)
- PRKDC (protein kinase, DNA-activated, catalytic subunit)
- PSAP (prosaposin)
- RAC1 (Rac family small GTPase 1)
- RIF1 (replication timing regulatory factor 1)
- RPS6KA1 (ribosomal protein S6 kinase A1)
- RPS6KA2 (ribosomal protein S6 kinase A2)
- RPS6KA3 (ribosomal protein S6 kinase A3)
- RYK (receptor like tyrosine kinase)
- SBF1 (SET binding factor 1)
- SEC61A1 (SEC61 translocon subunit alpha 1)
- SIRT3 (sirtuin 3)
- SLPI (secretory leukocyte peptidase inhibitor)
- SMAD9 (SMAD family member 9)
- SNHG32 (small nucleolar RNA host gene 32)
- SORT1 (sortilin 1)
- SQOR (sulfide quinone oxidoreductase)
- TAT (tyrosine aminotransferase)
- TGM2 (transglutaminase 2)
- TIAM1 (TIAM Rac1 associated GEF 1)
- TJP1 (tight junction protein 1)
- TJP3 (tight junction protein 3)
- TLK2 (tousled like kinase 2)
- TMOD3 (tropomodulin 3)
- TNFRSF1A (TNF receptor superfamily member 1A)
- TNFRSF1B (TNF receptor superfamily member 1B)
- TOP3B (DNA topoisomerase III beta)
- TPM3 (tropomyosin 3)
- TRIB3 (tribbles pseudokinase 3)
- TTF2 (transcription termination factor 2)
- UGDH (UDP-glucose 6-dehydrogenase)
- UQCRH (ubiquinol-cytochrome c reductase hinge protein)
- VHL (von Hippel-Lindau tumor suppressor)
- WFS1 (wolframin ER transmembrane glycoprotein)
- WSB1 (WD repeat and SOCS box containing 1)
- XPNPEP3 (X-prolyl aminopeptidase 3)
- XPO1 (exportin 1)
- YY1 (YY1 transcription factor)

Set: GRN
granulin. Granulins are a family of secreted, glycosylated peptides that are cleaved from a single precursor protein with 7.5 repeats of a highly conserved 12-cysteine granulin/epithelin motif. The 88 kDa precursor protein, progranulin, is also called proepithelin and PC cell-derived growth factor. Cleavage of the signal peptide produces mature granulin which can be further cleaved into a variety of active, 6 kDa peptides. These smaller cleavage products are named granulin A, granulin B, granulin C, etc. Epithelins 1 and 2 are synonymous with granulins A and B, respectively. Both the peptides and intact granulin protein regulate cell growth. However, different members of the granulin protein family may act as inhibitors, stimulators, or have dual actions on cell growth. Granulin family members are important in normal development, wound healing, and tumorigenesis. [provided by RefSeq, Jul 2008] (NCBI Entrez Gene Database, 2896)
Link: http://www.ncbi.nlm.nih.gov/gene/2896
